GO term: 4-hydroxy-3-all-trans-polyprenylbenzoate oxygenase activity
Species: Macaca mulatta
Database: Gene Ontology annotations
Description: Catalysis of the reaction: 4-hydroxy-3-all-trans-polyprenylbenzoate + 2 H+ + O2 + 2 reduced [2Fe-2S]-[ferredoxin] = 3,4-dihydroxy-5-all-trans-polyprenylbenzoate + H2O + 2 oxidized [2Fe-2S]-[ferredoxin].
Identifier: GO:0106364
Parent terms: is a oxidoreductase activity, acting on paired donors, with incorporation or reduction of molecular oxygen, reduced iron-sulfur protein as one donor, and incorporation of one atom of oxygen
Aspect: molecular function
Evidence codes: IEA electronic annotation

Genes annotated directly (1):
- COQ6 (coenzyme Q6, monooxygenase): enables, IEA
